absent facial nuclei
Mus musculus, Mouse Genome Informatics, Mammalian Phenotype annotations of single-gene genotypes

missing nucleus of neurons in the hindbrain; receives fibers from the facial muscles, stapedus muscle and stylohyoid muscle

Identifier: MP:0000843
Parent terms: is a abnormal facial motor nucleus morphology

Genes whose perturbation gives this phenotype (3):
- Hoxa1 (homeobox A1): Hoxa1<tm1Ipc>/Hoxa1<tm1Ipc> PMID:1680563; Hoxa1<tm1Mrc>/Hoxa1<tm1Mrc> PMID:1346922
- Hoxb1 (homeobox B1): Hoxb1<tm5Mrc>/Hoxb1<tm5Mrc> PMID:16890163; Hoxb1<tm1Mrc>/Hoxb1<tm1Mrc> PMID:8898234; Hoxb1<tm2Mrc>/Hoxb1<tm2Mrc> PMID:8898234
- Hoxb2 (homeobox B2): Hoxb2<tm1Fmr>/Hoxb2<tm1Fmr> PMID:10230789; Hoxb2<tm1Mrc>/Hoxb2<tm1Mrc> PMID:9012503
